microRNA set: mir-143
Organism: Rattus norvegicus
Source: miEAA, miRBase Family precursor

microRNAs (1):
rno-mir-143
